barrett's adenocarcinoma
Homo sapiens, Harmonizome dataset DISEASES Text-mining Gene-Disease Association Evidence Scores

Set type: disease
Association: gene-disease associations from automated text-mining of biomedical literature
Measurement: association by text-mining

Genes (86):
COX7A2, SI, TP53, MAP7, ZNF217, ERBB2, DHX15, DYRK2, MUC6, ATP12A, ATP4A, KRT16, TAGLN2, PTGS2, MUC2, CDH20, CDKN2A, MUC7, MUC3A, GADD45A, CNTLN, RAD23B, SLC7A5, RAD51, CARD9,
EVPL, GRB7, CGB7, CGB5, ELF3, GPX2, CGB3, CGB8, MUC5B, S100A10, NAA10, CCND1, TNFRSF6B, MIB1, NME1, GNLY, MYBL2, NDUFAB1, AKT3, SNRPN, MKI67, DAP, PDCD4, REEP5, PLA2G10,
GSTP1, HNF1B, ERCC4, KAT5, ADIPOR2, CLDN4, AURKA, BCL10, ANXA5, ADIPOR1, GSTM5, NFIC, NFIX, CCNE1, ATR, AURKB, IGF1R, PLA2G2A, MUC4, AMACR, FHIT, AICDA, CALD1, PYY, ALLC,
GPX7, GSTA4, APPL1, GATA4, GSTT2, MUC1, GSTT2B, PTPN1, AKT1, GSTZ1, KRAS
